Organism: Homo sapiens
Source: Rat Genome Database disease ontology annotations
Evidence codes: IAGP association of genotype and phenotype

Genes annotated directly (10):
- ARID1A (AT-rich interaction domain 1A): IAGP from ClinVar
- DEAF1 (DEAF1 transcription factor): IAGP from ClinVar PMID:25741868
- H3-3B (H3.3 histone B): IAGP from ClinVar PMID:33268356
- HIVEP2 (HIVEP zinc finger 2): IAGP from ClinVar PMID:28492532
- KMT2A (lysine methyltransferase 2A): IAGP from ClinVar
- MBD5 (methyl-CpG binding domain protein 5): IAGP from ClinVar PMID:25741868
- NEXMIF (neurite extension and migration factor): IAGP from ClinVar PMID:25741868
- ROCK1 (Rho associated coiled-coil containing protein kinase 1): IAGP from ClinVar PMID:25741868
- TAF1 (TATA-box binding protein associated factor 1): IAGP from ClinVar
- WDR26 (WD repeat domain 26): IAGP from ClinVar PMID:25741868

Disease: pica disease
An eating disorder that is characterized by an appetite for non-nutritive substances or food ingredients.
Identifier: DOID:12128
Synonyms: allotriophagy; geophagia; pica
Parent terms: is a eating disorder; is a Digestive Signs and Symptoms
